# CCAGUGU

Organism: Homo sapiens
Source: miEAA, miRBase Seed family mature

microRNAs (2):
hsa-miR-199b-5p, hsa-miR-199a-5p
